Organism: Aspergillus nidulans FGSC A4
Source: Gene Ontology annotations
Aspect: molecular function
Evidence codes: IEA electronic annotation

Genes annotated directly (1):
- ANIA_05797 (inositol polyphosphate kinase VIP1): enables, IEA

Further genes annotated to more specific terms (1):
ANIA_06251

GO term: inositol bisdiphosphate tetrakisphosphate diphosphatase activity
Catalysis of the reaction: bisdiphospho-1D-myo-inositol tetrakisphosphate + H2O = diphospho-1D-myo-inositol pentakisphosphate + phosphate.
Identifier: GO:0052841
Parent terms: is a diphosphoinositol-polyphosphate diphosphatase activity
Child terms with annotated genes: inositol-1,5-bisdiphosphate-2,3,4,6-tetrakisphosphate 1-diphosphatase activity (2); inositol-1,5-bisdiphosphate-2,3,4,6-tetrakisphosphate 5-diphosphatase activity (1)
